Cell type: Endothelial cell, Hippocampus
Species: Homo sapiens
Database: CellMarker 2.0
Cell Ontology: CL:0000115
Papers: Decoding the development of the human hippocampus. Nature 2020 (PMID 31942070) | Transcriptomic analysis to identify genes associated with selective hippocampal vulnerability in Alzheimer's disease. Nature communications 2021 (PMID 33875655)
Tissue: Hippocampus
Condition: normal

Marker genes (2):
- CD34 (CD34 molecule): experiment (PMID 33875655)
- SPARC (secreted protein acidic and cysteine rich): experiment (PMID 31942070)
